microRNA set: phosphate ion transmembrane transport (GO:0035435)
Species: Homo sapiens
Database: miEAA, GO Annotations indirect mature

microRNAs (180):
hsa-let-7a-5p, hsa-let-7b-5p, hsa-let-7c-5p, hsa-let-7d-5p, hsa-let-7e-5p, hsa-let-7f-5p, hsa-let-7g-5p, hsa-let-7i-5p, hsa-miR-1-3p, hsa-miR-122-5p, hsa-miR-124-3p, hsa-miR-1250-3p, hsa-miR-1251-3p, hsa-miR-125b-5p, hsa-miR-1260b, hsa-miR-1262, hsa-miR-1272, hsa-miR-1293, hsa-miR-1304-3p, hsa-miR-1305, hsa-miR-1322, hsa-miR-136-5p, hsa-miR-142-3p, hsa-miR-148a-3p, hsa-miR-150-5p,
hsa-miR-153-5p, hsa-miR-155-5p, hsa-miR-17-5p, hsa-miR-181a-5p, hsa-miR-181b-2-3p, hsa-miR-181b-3p, hsa-miR-1910-3p, hsa-miR-193b-3p, hsa-miR-196a-5p, hsa-miR-1972, hsa-miR-19a-3p, hsa-miR-19b-3p, hsa-miR-205-3p, hsa-miR-205-5p, hsa-miR-211-3p, hsa-miR-2116-3p, hsa-miR-214-5p, hsa-miR-218-5p, hsa-miR-222-3p, hsa-miR-2467-3p, hsa-miR-27b-3p, hsa-miR-2861, hsa-miR-3065-3p, hsa-miR-3123, hsa-miR-3134,
hsa-miR-3156-5p, hsa-miR-3165, hsa-miR-3176, hsa-miR-3190-5p, hsa-miR-3195, hsa-miR-3197, hsa-miR-32-5p, hsa-miR-3202, hsa-miR-320b, hsa-miR-323a-5p, hsa-miR-324-5p, hsa-miR-335-5p, hsa-miR-3529-5p, hsa-miR-3606-3p, hsa-miR-363-5p, hsa-miR-3646, hsa-miR-365a-3p, hsa-miR-365b-3p, hsa-miR-3679-3p, hsa-miR-3682-3p, hsa-miR-375-3p, hsa-miR-379-5p, hsa-miR-382-5p, hsa-miR-383-3p, hsa-miR-3922-3p,
hsa-miR-3922-5p, hsa-miR-3925-5p, hsa-miR-3927-3p, hsa-miR-425-5p, hsa-miR-4279, hsa-miR-4286, hsa-miR-4291, hsa-miR-4329, hsa-miR-4420, hsa-miR-4438, hsa-miR-4446-5p, hsa-miR-4458, hsa-miR-4483, hsa-miR-4500, hsa-miR-4502, hsa-miR-4514, hsa-miR-4533, hsa-miR-4534, hsa-miR-455-3p, hsa-miR-4645-5p, hsa-miR-4659a-3p, hsa-miR-4659b-3p, hsa-miR-4673, hsa-miR-4687-3p, hsa-miR-4691-5p,
hsa-miR-4692, hsa-miR-4695-5p, hsa-miR-4701-3p, hsa-miR-4713-5p, hsa-miR-4726-3p, hsa-miR-4731-5p, hsa-miR-4743-5p, hsa-miR-4766-5p, hsa-miR-4786-5p, hsa-miR-4802-3p, hsa-miR-483-3p, hsa-miR-493-3p, hsa-miR-498-5p, hsa-miR-504-3p, hsa-miR-506-5p, hsa-miR-513a-3p, hsa-miR-513c-3p, hsa-miR-5189-3p, hsa-miR-532-3p, hsa-miR-541-3p, hsa-miR-548ac, hsa-miR-548ae-3p, hsa-miR-548ah-3p, hsa-miR-548aj-3p, hsa-miR-548am-3p,
hsa-miR-548aq-3p, hsa-miR-548bb-3p, hsa-miR-548d-3p, hsa-miR-548h-3p, hsa-miR-548j-3p, hsa-miR-548x-3p, hsa-miR-548z, hsa-miR-5582-3p, hsa-miR-561-5p, hsa-miR-580-3p, hsa-miR-584-3p, hsa-miR-615-5p, hsa-miR-6511a-5p, hsa-miR-6735-3p, hsa-miR-6736-5p, hsa-miR-6741-5p, hsa-miR-6745, hsa-miR-6748-3p, hsa-miR-6749-5p, hsa-miR-6756-5p, hsa-miR-6766-5p, hsa-miR-6792-3p, hsa-miR-6794-3p, hsa-miR-6795-3p, hsa-miR-6796-3p,
hsa-miR-6807-5p, hsa-miR-6814-5p, hsa-miR-6818-3p, hsa-miR-6826-3p, hsa-miR-6831-5p, hsa-miR-6847-5p, hsa-miR-6849-3p, hsa-miR-6871-3p, hsa-miR-6872-3p, hsa-miR-6880-5p, hsa-miR-6887-3p, hsa-miR-7-5p, hsa-miR-7151-3p, hsa-miR-7155-5p, hsa-miR-744-5p, hsa-miR-769-5p, hsa-miR-7704, hsa-miR-7845-5p, hsa-miR-7974, hsa-miR-8071, hsa-miR-8082, hsa-miR-876-3p, hsa-miR-877-3p, hsa-miR-877-5p, hsa-miR-892c-5p,
hsa-miR-92a-3p, hsa-miR-92b-3p, hsa-miR-935, hsa-miR-942-5p, hsa-miR-98-5p
